Phenotype: muscle cell of dorsal longitudinal indirect flight muscle 45f
Species: Drosophila melanogaster
Database: FlyBase phenotype annotations (phenotypic class, or the anatomical structure affected)
Description: Any muscle cell (FBbt:00005074) that is part of some dorsal longitudinal indirect flight muscle 45f (FBbt:00058889).
Identifier: FBbt:00003368
Synonyms: DLM 45f cell; DLM1 cell; muscle cell of dorsal medial muscle 45f
Parent terms: is a dorsal longitudinal indirect flight muscle cell; part of dorsal longitudinal indirect flight muscle 45f

Genes whose perturbation gives this phenotype (4):
- flw (flapwing): flw<2> PMID:410901
- Mhc (Myosin heavy chain): Mhc<13> PMID:8056306; Mhc<13>; Mhc<19> PMID:8056306
- vtw (vertical wings): vtw<2> PMID:410901; vtw<1> PMID:410901
- wupA (wings up A): wupA<hdp-2> PMID:10085296; wupA<hdp-3> PMID:8052239; wupA<hdp-2> PMID:1899228
